Organism: Homo sapiens
Source: miEAA, miRTarBase mature

microRNAs (2):
hsa-let-7b-5p, hsa-miR-17-3p

microRNA set: TRABD
